Organism: Homo sapiens
Source: Harmonizome dataset InterPro Predicted Protein Domain Annotations
Set type: protein domain
Association: protein-protein domain associations by sequence similarity to domain signatures
Measurement: association by computational motif search

Genes (267):
AAAS, AAMP, AHI1, AMBRA1, APAF1, ARPC1A, ARPC1B, ATG16L1, ATG16L2, BCAS3, BOP1, BRWD1, BRWD3, BTRC, BUB3, CDC20, CDC20B, CDC40, CFAP251, CFAP43, CFAP44, CFAP52, CFAP57, CHAF1B, CIAO1,
COP1, COPA, COPB2, CORO1A, CORO1B, CORO1C, CORO2A, CORO2B, CORO6, CORO7, CSTF1, DAW1, DCAF10, DCAF11, DCAF12, DCAF12L1, DCAF12L2, DCAF13, DCAF4, DCAF4L1, DCAF4L2, DCAF5, DCAF6, DCAF7, DCAF8,
DCAF8L1, DCAF8L2, DDB2, DENND3, DMWD, DMXL1, DMXL2, DNAAF10, DNAI1, DNAI2, DNAI3, DNAI4, DPH7, DTL, DYNC1I1, DYNC1I2, DYNC2I1, DYNC2I2, EDC4, EED, EIF3I, EIPR1, ELP2, EML1, EML2,
EML3, EML4, EML5, EML6, ERCC8, FBXW10, FBXW10B, FBXW11, FBXW2, FBXW4, FBXW5, FBXW7, FBXW8, FBXW9, FZR1, GEMIN5, GNB1, GNB1L, GNB2, GNB3, GNB4, GNB5, GRWD1, GTF3C2, HERC1,
HIRA, IFT122, IFT140, IFT172, IFT80, KATNB1, KCTD3, KIF21A, KIF21B, LLGL1, LLGL2, LOC102724159, LRBA, LRRK2, LRWD1, LYST, MAPKBP1, MED16, MIOS, MLST8, NBEA, NBEAL1, NBEAL2, NEDD1, NLE1,
NOL10, NSMAF, NUP214, NUP37, NUP43, NWD1, NWD2, PAAF1, PAFAH1B1, PAK1IP1, PEX7, PHIP, PIK3R4, PLAA, PLRG1, POC1A, POC1B, PPP2R2A, PPP2R2B, PPP2R2C, PPP2R2D, PPWD1, PREB, PRPF19, PRPF4,
PWP1, RACK1, RAE1, RBBP4, RBBP5, RBBP7, RFWD3, RPTOR, RRP9, SCAP, SEC13, SEC31A, SEC31B, SEH1L, SHKBP1, SKIC8, SMU1, SNRNP40, SPAG16, STRAP, STRN, STRN3, STRN4, STXBP5, STXBP5L,
TAF5, TAF5L, TBC1D31, TBL1X, TBL1XR1, TBL1Y, TBL2, TBL3, TECPR2, TEP1, THOC3, THOC6, TLE1, TLE2, TLE3, TLE4, TLE6, TRAF7, TULP4, UTP15, UTP18, UTP4, VPS8, WDFY1, WDFY2,
WDFY3, WDFY4, WDHD1, WDR1, WDR11, WDR12, WDR13, WDR17, WDR18, WDR19, WDR20, WDR24, WDR25, WDR26, WDR27, WDR3, WDR31, WDR33, WDR35, WDR36, WDR37, WDR38, WDR4, WDR41, WDR43,
WDR44, WDR45, WDR45B, WDR46, WDR47, WDR48, WDR49, WDR5, WDR53, WDR54, WDR55, WDR59, WDR5B, WDR6, WDR62, WDR64, WDR7, WDR70, WDR72, WDR73, WDR74, WDR75, WDR76, WDR77, WDR81,
WDR82, WDR83, WDR86, WDR87, WDR88, WDR89, WDR90, WDR91, WDSUB1, WDTC1, WIPI1, WIPI2, WRAP53, WRAP73, WSB1, WSB2, ZNF106

Gene set: WD40 repeat
Link: https://www.ebi.ac.uk/interpro/entry/IPR001680
